BIOCARTA_AGPCR_PATHWAY
Homo sapiens, MSigDB 2026.2.Hs, BioCarta pathways

Attenuation of GPCR Signaling. The G-protein coupled receptor (GPCR) family transduces extracellular signals across the plasma membrane, activating cellular responses through a variety of second messenger cascades. These receptors provide rapid responses to a variety of stimuli, and are often rapidly attenuated in their signaling. Failure to attenuate GPCR signaling can have dramatic consequences. One method to attenuate GPCR signaling is by removal of the stimulus from the extracellular fluid. At the synapse, removal of neurotransmitter or peptide signaling molecules is accomplished by either reuptake or degradation. Acetylcholine is removed from synapses through degradation by the enzyme acetylcholinesterase. Inhibition of acetylcholinesterase results in prolonged signaling at the neuromuscular junction, and uncontrollable spasms in humans caused by nerve gas or in insects by some insecticides. Inhibition of acetylcholinesterase is also used therapeutically to treat Alzheimer's disease, compensating for the loss of cholinergic neurons. Transporters for serotonin, dopamine, GABA and noradrenaline remove these neurotransmitters from the synapse to terminate signaling. Antidepressants such as Prozac inhibit reuptake of serotonin and many drugs of abuse such as cocaine act by blocking reuptake of dopamine or adrenaline. Reuptake not only terminates signaling, but can also conserve neurotransmitter through recycling back into the presynaptic cell. The next step in the attenuation of GPCR signaling is receptor desensitization, in which receptors are modified to no longer transduce a signal even if the stimulus is still present. Desensitization of GPCRs occurs through protein kinases that phosphorylate the GPCR to turn off signaling. Downstream protein kinases such as PKA and PKC turned on by GPCR signaling can phosphorylate the activated GPCR and other GPCRs to prevent further signaling. G-protein receptor kinases (GRKs) are a family of kinases that specifically phosphorylate only agonist-occupied GPCRs. GRKs attenuate GPCR signaling in concert with arrestins, proteins that bind GRK-phosphorylated GPCRs to disrupt interaction with G-protein and to terminate signaling. Reducing the number of receptor expressed on the cell surface can also attenuate receptor signaling. Many GPCRs are removed from the cell surface by receptor-mediated endocytosis when they are activated. Endocytosis of activated GPCRs appears to be stimulated by GRKs and arrestins. Once internalized, receptors can either be degraded in lysosomes or they can be recycled back to the cell surface.

Members (11):
- PRKAR1A (protein kinase cAMP-dependent type I regulatory subunit alpha)
- ARRB1 (arrestin beta 1)
- PRKACG (protein kinase cAMP-activated catalytic subunit gamma)
- GNAS (GNAS complex locus)
- GRK4 (G protein-coupled receptor kinase 4)
- PRKAR2A (protein kinase cAMP-dependent type II regulatory subunit alpha)
- PRKAR2B (protein kinase cAMP-dependent type II regulatory subunit beta)
- PRKCA (protein kinase C alpha)
- PRKACB (protein kinase cAMP-activated catalytic subunit beta)
- PRKCB (protein kinase C beta)
- PRKAR1B (protein kinase cAMP-dependent type I regulatory subunit beta)
